TROLEANDOMYCIN
Homo sapiens, DSigDB

Evidence: ChEMBL activity

Targets (3):
- CYP2C9 (cytochrome P450 family 2 subfamily C member 9)
- CYP2D6 (cytochrome P450 family 2 subfamily D member 6 (gene/pseudogene))
- CYP1A2 (cytochrome P450 family 1 subfamily A member 2)
